Compound: ML162 Analog
Species: Homo sapiens
Database: Probes & Drugs

Targets (7):
- RORC (RAR related orphan receptor C): biochemical pActivity 4.9
- LMNA (lamin A/C): biochemical pActivity 4.45
- TGR: biochemical pActivity 5.0
- JAK2 (Janus kinase 2): cellular pActivity 5.87
- DNAB: biochemical pActivity 5.78
- HTT (huntingtin): biochemical pActivity 4.65
- RAD51 (RAD51 recombinase): biochemical pActivity 6.48
